Organism: Homo sapiens
Source: Harmonizome dataset LOCATE Predicted Protein Localization Annotations
Set type: cellular component
Association: protein-cellular component associations by sequence similarity to localization sequences
Measurement: association by computational motif search

Genes (2079):
AACS, ABCA12, ABCA13, ABCA2, ABCA5, ABCA6, ABCA8, ABCA9, ABCB11, ABCC10, ABCC12, ABCC3, ABCD1, ABCD2, ABCD3, ABCD4, ABCF1, ABCF2, ABCF3, ABHD12, ABHD14B, ABHD17AP1, ABRACL, ABTB3, ACAA1,
ACACA, ACADVL, ACAT2, ACBD5, ACBD7, ACOD1, ACOT2, ACOT4, ACOT6, ACOT8, ACOT9, ACOX1, ACOX2, ACOX3, ACSL1, ACSL5, ACSL6, ACSM3, ACSM6, ACSS2, ACTR10, ACTR3C, ACTR5, ACTR6, ACYP1,
ADAM17, ADCY2, ADCY8, ADD1, ADGRE4P, ADHFE1, ADI1, ADIRF, ADISSP, ADNP, ADNP2, ADPGK, ADPRH, AEBP2, AGBL4, AGO2, AGPS, AGR2, AGTPBP1, AHCTF1, AHCY, AHNAK, AIRIM, AKAP14, AKAP17A,
AKIP1, AKIRIN2, AKR1C2, AKR1C4, AKR1D1, ALAS2, ALDH1A2, ALDH3B1, ALDH7A1, ALG3, ALG9, ALKBH1, ALKBH3, ALKBH5, ALLC, ALPK1, ALPL, AMDHD2, AMOTL2, AMPD2, AMZ2, ANAPC1, ANK1, ANKAR, ANKLE2,
ANKRD13D, ANKRD17, ANKRD20A18P, ANKRD27, ANKRD34C, ANKRD36, ANKRD42, ANKRD55, ANKRD61, ANKS1B, ANO1, ANO10, ANO4, ANO5, ANO6, ANP32A, ANP32B, ANP32CP, ANP32E, ANTXR1, AOC1, AP2A2, AP2M1, AP3S2, AP5Z1,
APBB2, APMAP, APOBEC3G, APOL1, APOM, APRT, APTX, AQP9, ARAFP2, ARAP2, ARAP3, ARF4, ARFRP1, ARHGAP1, ARHGAP23, ARHGAP27P1, ARHGAP42, ARHGEF37, ARID2, ARK2C, ARL4C, ARL5C, ARL6IP1, ARL6IP5, ARMC1,
ARMC12, ARMCX5, ARMH3, ARNT2, ARPC3, ARRB1, ARRDC5, ARV1, ASAH2, ASAP3, ASB4, ASCC3, ASMT, ASPG, ASPH, ASPRV1, ASTE1, ASXL2, ASXL3, ATAD3C, ATAT1, ATF2, ATF4P3, ATG12, ATL2,
ATL3, ATM, ATP10D, ATP11A, ATP11C, ATP13A1, ATP2C1, ATP5MF, ATP5MK, ATP6AP2, ATP8A1, ATP8A2, ATP8B1, ATP8B2, ATP8B3, ATP8B4, ATP9A, ATXN10, ATXN7, AURKC, AVL9, BAAT, BANK1, BAZ1A, BBS2,
BBS5, BBS7, BBS9, BCAR1, BCAS4, BCCIP, BCKDHB, BCL7C, BEND5, BICRAL, BIRC6, BIVM, BLOC1S1, BLOC1S2, BLTP1, BLTP2, BLTP3A, BLVRB, BMP2K, BMS1P9, BOD1, BPNT1, BPY2B, BRCC3, BRF2,
BRPF3, BRWD3, BTBD1, BTD, BTK, BUD13, C10orf53, C10orf90, C11orf42, C11orf65, C11orf68, C17orf78, C18orf54, C19orf47, C1orf146, C1orf162, C1orf226, C1orf50, C1orf54, C20orf96, C21orf58, C2CD2L, C2orf15, C2orf42, C2orf78,
C5orf22, C6orf62, C8orf58, CABP1, CACNA1A, CACNA1D, CACNA1E, CACNA1H, CACNA2D1, CACNA2D3, CALY, CAMKMT, CAMSAP3, CAMTA1, CAND1, CAP1, CAP2, CAPN10, CAPN11, CAPN2, CAPN3, CAPZB, CARF, CARMIL1, CARNS1,
CASKIN1, CASKIN2, CASP12, CASP8AP2, CASP9, CASS4, CAT, CATSPER2, CATSPERB, CAV1, CBARP, CBR1, CC2D1A, CC2D2A, CCDC112, CCDC120, CCDC138, CCDC14, CCDC146, CCDC15, CCDC177, CCDC190, CCDC40, CCDC54, CCDC66,
CCDC71, CCDC78, CCDC81, CCDC88B, CCDC88C, CCHCR1, CCNB1, CCNE1, CCNK, CCNL2, CCNQ, CCNYL1, CCT6A, CCT6A2P, CCT8L1P, CD207, CD209, CD28, CD72, CDC16, CDC50A, CDC73, CDH22, CDHR5, CDK1,
CDK20, CDK5R1, CDKN2AIP, CDX1, CDYL, CELF2, CELF4, CEMIP2, CENPL, CENPM, CENPN, CENPO, CENPP, CENPT, CENPW, CEP131, CEP135, CEP170B, CEP43, CEP44, CEP78, CEP97, CERCAM, CFAP276, CFAP299,
CFAP300, CFAP46, CFAP47, CFAP58, CFAP61, CFAP97D1, CGGBP1, CHAC1, CHAF1A, CHDH, CHIA, CHN1, CHPF, CHST3, CHST9, CHTF8, CIAO3, CIBAR1, CIBAR1-DT, CILK1, CIP2A, CISD2, CIZ1, CKAP2, CKAP2L,
CKS1B, CLASP1, CLCA4, CLCN1, CLCNKB, CLEC12B, CLEC4M, CLPTM1, CMAS, CMBL, CMTM1, CMTM5, CNNM3, CNOT1, CNOT10, CNOT9, CNP, CNRIP1, CNTD1, CNTNAP2, CNTNAP3B, COBLL1, COG1, COG5, COL21A1,
COL27A1, COL6A6, COL8A1, COL9A2, COLGALT1, COPE, COPS6, COPS8, CPLANE1, CPNE5, CPNE8, CPT1B, CRBN, CREB3L1, CRTC3, CRYBA1, CRYBB1, CRYBB2, CRYBG2, CRYBG3, CRYL1, CRYZ, CS, CSN1S2AP, CSNK1G1,
CSNK2A3, CSPP1, CSTF2, CSTF2T, CT55, CTAGE15, CTAGE6, CTNNB1, CTNND2, CUEDC2, CUL4A, CUTA, CUX1, CUX2, CWF19L1, CXorf38, CYB5D1, CYFIP1, DACH1, DAPK2, DAPL1, DAZ1, DAZ2, DAZ3, DAZ4,
DAZL, DBI, DBR1, DCAF13, DCDC2, DCDC2B, DCLRE1C, DCP1B, DCPH1, DCPS, DCST1, DCST2, DCTN1, DCTN3, DCTN4, DCUN1D1, DCUN1D2, DCUN1D4, DDIAS, DDX12P, DDX27, DDX55, DDX59, DDX60, DECR2,
DEMA1, DENND10P1, DENND1B, DENND4A, DENND4C, DENND6A, DEPDC5, DESI1, DET1, DGKH, DGLUCY, DHPS, DHRS11, DHRS3, DHRS4, DHRS7B, DHRS9, DHRSX, DHX33, DIP2A, DIP2B, DIS3L2, DISP3, DIXDC1, DLX2,
DMKN, DMXL2, DNA2, DNAAF4, DNAAF5, DNAAF9, DNAH11, DNAH5, DNAH7, DNAJC13, DNAJC15, DNAJC16, DNMT1, DNMT3A, DNPEP, DOCK10, DOCK5, DOCK8, DOCK9, DOP1A, DPEP2, DPH1, DPH5, DPP10, DPP3,
DPYSL5, DRC5, DRC7, DRC8, DSCC1, DST, DTD1, DTNBP1, DTX3L, DTYMK, DUX3, DYM, DYNC1LI2, DYNC2LI1, DYNLT1, DYRK1A, E2F3, E2F6, EBF2, EBF3, EBLN1, ECE1, ECH1, ECHDC2, ECI1,
ECI2, ECPAS, ECT2, EDF1, EDRF1, EEA1, EEF1A1, EEF1A1P11, EEF1A1P12, EEF1A1P5, EEF1AKMT1, EEF1AKMT3, EEF1DP5, EFCAB12, EFCAB3, EFCAB7, EFHC1, EFHC2, EFR3A, EFR3B, EFS, EGLN1, EHHADH, EHMT2, EIF1,
EIF1B, EIF2B5, EIF2D, EIF3B, EIF3J, EIF3L, EIF4G1, EIF5, ELF2P4, ELMO2, ELP4, EMC1, EMC6, EMC9, EMD, EML4, EML5, ENKD1, ENTPD6, EPC1, EPDR1, EPG5, EPHA10, EPRS1, EPS15,
ERCC4, ERGIC1, ERGIC2, ERI3, ERICH3, ERICH6B, ERRFI1, ERVFRD-1, ERVW-1, ESCO2, ESYT2, EVC, EXOG, EXOSC3, EYA2, F8A2, FAABTP, FAM110C, FAM114A1, FAM120A, FAM135A, FAM161A, FAM171B, FAM177A1, FAM193A,
FAM194C, FAM221A, FAM234B, FAM27E2, FAM47C, FAM86B2, FAM90A18, FAM91A1, FAM9A, FAM9C, FAR1, FASTKD1, FASTKD3, FAT3, FBLL1, FBRS, FBXO21, FBXO32, FDX1, FERD3L, FERMT1, FHIP2A, FIG4, FIGLA, FIRRM,
FLJ39080, FLJ46875, FLNA, FNDC11, FNDC3A, FNIP1, FNTA, FOCAD, FOXK2, FOXP2, FPGS, FREM1, FRMD3, FRMD4A, FRMD4B, FRMD6, FRMD8, FSCN2, FUOM, FUT8, FYRD1, G6PC2, G6PD, GAK, GALE,
GALNTL6, GAREM1, GARIN1A, GARNL3, GASK1A, GATD3, GATM, GBE1, GBP6, GCC1, GCLM, GCN1, GDI2, GDPGP1, GET1, GET4, GGCX, GGN, GGPS1, GGT4P, GGTA1P, GGTLC2, GH1, GIGYF1, GIN1,
GKAP1, GLOD4, GLT8D1, GLTP, GLYR1, GMPPA, GMPR, GNB1, GOLGA5, GOLGA7, GOLGB1, GORAB, GOSR1, GPBP1, GPN2, GPR107, GPR35, GRB14, GRHL1, GRK1, GSAP, GSDMA, GSDME, GSS, GSTK1,
GSTT1, GTF2H2B, GTF3C4, GUSBP3, GUSBP4, GYPB, GZMB, H2AZ2, HACL1, HACL2, HAO1, HAO2, HDAC11, HDAC7, HDAC8, HDDC3, HDHD2, HEATR1, HEATR5A, HEATR5B, HEATR6, HEBP2, HECTD2, HELB, HEPACAM,
HEPACAM2, HERPUD2, HHIPL2, HID1, HIF1AN, HIGD1A, HIPK3, HJV, HLCS, HM13, HMBS, HNF1A, HNRNPA1L3, HNRNPA1P12, HNRNPA1P7, HNRNPA3P6, HOMER3, HP1BP3, HPGD, HPS1, HPS6, HS1BP3, HSD11B1, HSD11B1L, HSD17B10,
HSD17B12, HSD17B4, HSD17B8, HSDL1, HSPA12A, HSPA14, HSPBAP1, HUWE1, HVCN1, HYCC2, HYDIN, HYI, HYKK, IARS1, IBTK, IFFO1, IFI27L1, IFI44, IFIT1, IFITM5, IFRD1, IFT27, IFT43, IFT56, IFT57,
IFT70A, IFT70B, IKBIP, IKBKG, IL17RE, IL36B, IL5RA, ILKAP, ILRUN, IMPDH1, INIP, INO80, INO80D, INO80E, INPP4A, INPP5A, INPP5B, INTS1, INTS11, INTS15, INTS4, INTS6L, INTS7, INVS, IP6K2,
IPO11, IPO4, IPO5, IPPK, IQCE, IQCF3, IQUB, IRGM, ISCA1P1, ITCH, ITGA3, ITGA6, ITGAD, ITGAX, ITGB5, IVL, JAKMIP3, JAM2, KAAG1, KANK1, KANK3, KANSL1, KATNA1, KAZN, KCNA1,
KCNE2, KCNH2, KCNK2, KCNQ4, KCNQ5, KCNT1, KCNT2, KCTD18, KCTD20, KCTD3, KDM4B, KHDC3L, KIAA0319L, KIAA1549, KIAA1549L, KIF13A, KIF18B, KIF24, KIFAP3, KIRREL1, KITLG, KIZ, KLF8, KLF9, KLHL24,
KLHL29, KLHL3, KLHL30, KLHL8, KLRF1, KMT5C, KPNA7, KPTN, KRT16, KRT18P8, KRT42P, KY, KYAT1, L3HYPDH, L3MBTL4, LACRT, LAMA1, LAMTOR3, LAPTM4B, LARGE2, LARP1B, LAX1, LCMT2, LCN15, LCP2,
LDHAP3, LDLRAD4, LENG1, LGALS8, LGI2, LIME1, LIN9, LINC00260, LINC00632, LINC00869, LINC01148, LINC01465, LINC01501, LIPN, LLGL1, LLGL2, LMBR1, LMF1, LOC131055, LOC151760, LOC340113, LOC389405, LOC402269, LOC440434, LOC440910,
LOC442064, LOC442382, LOC643441, LOC643496, LOC643513, LOC643554, LOC644058, LOC644265, LOC646970, LOC647208, LOC647323, LOC647481, LOC648570, LOC649330, LOC650024, LOC653155, LRCH3, LRP10, LRRC10, LRRC20, LRRC27, LRRC40, LRRC43, LRRC49, LRRC57,
LRRC71, LRRC74A, LRRC8E, LRRCC1, LRRIQ3, LRRN3, LSM14B, LSMEM1, LUC7L3, LUZP2, LVRN, LY6G5C, LY9, LYRM4, LYRM7, LYST, MAB21L2, MACF1, MACO1, MAEA, MAGEB6B, MAGED4, MAML2, MAN1A2, MAN1C1,
MANEA, MAP1S, MAP3K2, MAP3K6, MAP3K7CL, MAP4K4, MAP4K5, MAPK14, MAPK15, MAPK3, MAPK8, MAPKAP1, MARCHF6, MARCHF9, MAST4, MAT1A, MATCAP1, MATR3, MB21D2, MBIP, MCF2L, MCM9, MCMDC2, MCOLN2, MCTP2,
MDH1, MDH1B, MDH2, MED12, MED12L, MED13, MED14, MED15, MED17, MED19, MED21, MED22, MED25, MED26, MED27, MED30, MED31, MEIS3, MEN1, MEOX1, METTL1, METTL16, METTL22, METTL24, METTL25,
METTL25B, METTL26, METTL2A, METTL2B, MFSD2B, MGA, MGARP, MGST3, MIA3, MIEF1, MINDY3, MINDY4, MIR924HG, MISO1, MISP, MKS1, MLPH, MMAA, MMP17, MMP24, MON1A, MON2, MORN1, MOSPD3, MPDU1,
MPP2, MPP3, MPP4, MPP7, MPV17, MPV17L2, MPZL1, MRAP, MRI1, MRO, MROH8, MRPL16, MRPL22, MRPL30, MRPL35, MRPS23, MRPS6, MRTFB, MRTO4, MSH3, MSL2, MSL3, MTARC1, MTCH1, MTCH2,
MTFP1, MTM1, MTMR14, MUC6, MUM1, MVB12A, MXD4, MYBL1, MYCBP2, MYL1, MYL3, MYL6B, MYO3B, MYOF, MYRF, MZT2A, NAA16, NAA25, NAA50, NAALAD2, NAALADL2, NABP1, NAE1, NAGK, NAPG,
NAT1, NATD1, NAV1, NAV3, NAXE, NBEA, NBEAL1, NCAPG, NCAPG2, NCBP1, NCK2, NCKAP1, NCKAP1L, NCLN, NCMAP, NCOR2, NCSTN, NDC1, NDC80, NDRG2, NDRG4, NDUFA11, NDUFAF7, NDUFB6, NECAP1,
NECAP2, NEK1, NEMF, NFASC, NFATC2IP, NFE2L2, NFKBIZ, NFRKB, NFS1, NFYC, NGDN, NHS, NHSL1, NIBAN2, NICN1, NIP7, NIPBL, NKX1-1, NLGN4Y, NLRC3, NLRX1, NOB1, NOL10, NOL6, NOLC1,
NOVA1, NOXRED1, NPAT, NPHP1, NPIPB3, NPL, NQO2, NR2C2AP, NRAS, NRBF2, NRF1, NRIP1, NRSN1, NSG2, NSL1, NSRP1, NT5E, NTAN1, NTMT2, NUAK1, NUDCD1, NUDCD3, NUDT22, NUDT7, NUDT9,
NUMA1, NUP160, NUP210P1, NUP42, NUP54, NXPE1, NXPE3, OAS1, OAS3, ODR4, OFD1, ONECUT2, ONECUT3, OOEP, OSCP1, OSGEPL1, OSGIN1, OSGIN2, OTOA, OTOL1, OTULINL, P2RX1, P4HTM, PABIR3, PABPC1,
PACRG, PACS1, PADI1, PALS1, PAN3, PANK1, PANX1, PANX2, PARP15, PARP6, PARPBP, PARVB, PBDC1, PBLD, PCBD1, PCBD2, PCDH11X, PCDHGC4, PCED1A, PCGF6, PCLO, PCNP, PCNX2, PDC, PDCD6,
PDE4A, PDE4D, PDE6G, PDE6H, PDPK2P, PDS5A, PDXDC1, PDZD2, PDZD9, PECR, PEX10, PEX11A, PEX11B, PEX11G, PEX12, PEX13, PEX14, PEX19, PEX2, PEX3, PFKP, PFN1P6, PGBD2, PGBD4, PGD,
PGM3, PGM5, PGPEP1L, PGS1, PHAF1, PHEX, PHF21A, PHKB, PHTF1, PHTF2, PHYH, PHYHD1, PIEZO2, PIGG, PIH1D2, PIP5K1B, PIPOX, PIR, PIWIL4, PJVK, PKD2L1, PKD2L2, PKP3, PLAC9, PLAGL1,
PLBD1, PLCD4, PLD1, PLD5, PLEC, PLEKHA5, PLIN1, PLIN2, PLK1, PLXDC2, PMS1, PMVK, PNKP, PNPLA1, PNPLA10P, PNPLA6, PNPLA8, PNRC1, POC5, POFUT2, POLE, POLH, POLK, POLL, POLR1C,
POM121L10P, POMGNT1, POMGNT2, POMK, POP4, POT1, POU2F1, POU5F1, POU5F1B, PPCS, PPDPFL, PPIH, PPM1B, PPM1L, PPME1, PPP1R16B, PPP1R36, PPP1R8, PPP2R2D, PPP2R3A, PPP2R3C, PPP4R1, PPP4R1L, PPP4R3A, PPP4R3B,
PPP4R4, PQBP1, PRB1, PRB2, PRB3, PRB4, PRDX2, PRDX4, PRDX5, PRELID2, PRELP, PRH1, PRH2, PRKAB1, PRKAB2, PRKD1, PRMT1, PRMT2, PRMT5, PRMT9, PROB1, PROSER1, PRPF39, PRPF8, PRPS2,
PRR11, PRR16, PRRC2B, PRRG3, PRRT1, PRTG, PRUNE1, PRXL2B, PRXL2C, PSAT1, PSMA7, PSMB1, PSMD11, PSMD2, PSMD5, PSMD7, PSMF1, PSMG3, PSPHP1, PTAR1, PTBP3, PTCD2, PTGR3, PTK2B, PTP4A3,
PTPA, PTPN20, PTPRF, PTPRQ, PTRHD1, PXMP2, PYCR1, PYCR2, PYCR3, PYGL, PYGM, QRICH1, QRICH2, QSER1, RAB25, RAB28, RAB34, RAB35, RABGGTB, RABL6, RAD51B, RAD51C, RAD51D, RAD9A, RADX,
RALGAPA1, RALGAPA2, RALGAPB, RALGDS, RALGPS2, RALY, RAN, RANBP17, RANBP6, RANGAP1, RAPGEF2, RAPGEF5, RARG, RASAL2, RASSF9, RAVER2, RB1CC1, RBBP9, RBIS, RBM23, RBM24, RBM33, RBM38, RBM43, RBM47,
RBMX2, RCAN1, RCL1, RDH13, REEP5, RELCH, RELL1, RESP18, REXO6P, RFC3, RFX3, RFX7, RGCC, RGL2, RGL3, RGMB-AS1, RGPD4, RGS11, RHBDL2, RHOT1, RHPN2, RICTOR, RIGI, RIIAD1, RIOX2,
RLIG1, RMP64, RNASEH2A, RNASEH2B, RNASEH2C, RNF114, RNF130, RNF145, RNF150, RNF175, RNF185, RNF213, RNF26, RNF32, RNF41, RNF5, RNFT2, RNPEP, ROGDI, ROPN1L, RPA3, RPE, RPGRIP1, RPH3AL, RPL10P12,
RPL10P8, RPL13AP20, RPL13AP6, RPL13AP7, RPL15P11, RPL18AP16, RPL18P4, RPL21P76, RPL21P93, RPL23AP25, RPL23AP42, RPL23AP64, RPL27, RPL27P8, RPL32, RPL32P36, RPL34, RPL35, RPL35P1, RPL35P5, RPL37A, RPL6, RPL6P19, RPL7A, RPL7AP30,
RPL7AP66, RPL7P46, RPLP2P3, RPP30, RPS10P29, RPS15A, RPS15AP11, RPS15AP17, RPS15AP25, RPS16P1, RPS18P9, RPS19BP1, RPS21, RPS25, RPS25P6, RPS27L, RPS28, RPS2P12, RPS2P20, RPS2P40, RPS2P8, RPS3AP20, RPS3AP5, RPS4Y1, RPS6,
RPSAP12, RPSAP20, RPSAP48, RPSAP55, RPTN, RRAGC, RRN3, RSBN1, RSPH9, RSU1, RTN3, RTP5, RTRAF, RUBCN, RWDD4, S100A16, SACK1A, SACK1C, SACK1H, SACM1L, SACS, SAMD12, SAP30, SAT1, SAXO4,
SBDS, SBNO1, SCAI, SCGN, SCLY, SCNM1, SCOC, SCP2, SCP2D1, SDAD1, SDC3, SDCBP, SDHAF1, SDR42E1, SDR9C7, SEC16A, SEC22B, SEC23B, SEC24B, SEC31A, SEC61A1, SEC61A2, SEL1L, SEL1L2, SEL1L3,
SELENOK, SEM1, SEMA3D, SEMA6A, SEPSECS, SEPTIN4, SEPTIN5, SEPTIN6, SEPTIN7P2, SEPTIN8, SEPTIN9, SERP2, SERPINA3, SERPINB13, SERPINB6, SERPING1, SETD6, SETSIP, SFI1, SFT2D3, SGCB, SGCZ, SGF29, SGPP2, SH2D4B,
SH2D7, SH3BP4, SH3D19, SH3RF1, SH3RF2, SH3YL1, SHC3, SHCBP1L, SHOC2, SHQ1, SHROOM3, SIDT2, SIMC1, SIPA1L3, SKOR2, SLA, SLAIN2, SLC12A2, SLC12A6, SLC17A2, SLC1A1, SLC1A3, SLC25A1, SLC25A12, SLC25A13,
SLC25A15, SLC25A17, SLC25A19, SLC25A2, SLC25A21, SLC25A22, SLC25A23, SLC25A26, SLC25A28, SLC25A29, SLC25A3, SLC25A31, SLC25A34, SLC25A37, SLC25A38P1, SLC25A39, SLC25A4, SLC25A40, SLC25A41, SLC25A42, SLC25A44, SLC25A45, SLC25A46, SLC25A47, SLC25A5,
SLC25A51, SLC25A52, SLC25A53, SLC25A6, SLC26A3, SLC26A5, SLC26A6, SLC27A2, SLC27A3, SLC27A4, SLC27A5, SLC27A6, SLC2A13, SLC30A5, SLC30A6, SLC33A1, SLC35A1, SLC35A2, SLC35D2, SLC35G2, SLC36A2, SLC38A10, SLC3A1, SLC41A2, SLC4A5,
SLC51A, SLC5A9, SLC71A1, SLC9A5, SLCO1B3, SLCO4C1, SLIRP-OT1, SLX4IP, SMARCA1, SMCO3, SMCO4, SMCO4P1, SMG5, SMG7, SMG8, SMIM10, SMIM19, SMIM21, SMIM5, SMPD4, SMS, SMTN, SNAP91, SNAPC5, SND1,
SNF8, SNHG5, SNORD36C, SNRPG, SNX12, SNX18, SNX21, SNX3, SNX5, SNX6, SON, SORBS3, SOWAHA, SOWAHB, SP2, SPAG6, SPATA16, SPATA18, SPATA20, SPATA24, SPATA2L, SPATA31D3, SPATA31D4, SPATA31J1, SPATA4,
SPATC1L, SPC24, SPEF1, SPIN2A, SPIN2B, SPIN4, SPO11, SPTBN2, SRBD1, SREK1, SRP54, SRPK1, SRPK3, SRPRB, SRRM2, SRSF1, SSR2, ST3GAL5, ST7L, STAG3L3, STAMBP, STAMBPL1, STAP2, STEAP1, STEAP1B,
STEAP2, STEAP4, STK11IP, STK31, STK39, STK4, STK40, STKLD1, STOML2, STOX1, STPG2, STRA13, STRIP2, STRN3, STX16, STX18, STXBP5, SUGCT, SULT1A1, SULT1A4, SUN5, SUPT16H, SURF4, SYCP2L, SYF2,
SYN1, SYN2, SYNE1, SYNE3, SYNJ2, SYPL2, SYT7, TADA1, TAF1, TAF1A, TAF2, TAF4B, TALDO1, TANGO2, TANGO6, TAPT1, TARM1, TATDN1, TATDN3, TBC1D19, TBC1D20, TBC1D31, TBC1D8, TBCD, TBP,
TCEANC2, TCF7, TCOF1, TDRD10, TDRD6, TDRD7, TENM1, TENM3, TENT5B, TEX10, TEX14, TEX15, TFDP1, TFDP2, TFEC, TFIP11, TGS1, TH, THADA, THEMIS2, THG1L, THUMPD1, TIAL1, TICAM1, TJP1,
TJP3, TKFC, TKT, TKTL1, TKTL2, TM2D1, TMBIM4, TMBIM6, TMC2, TMC3, TMC4, TMC5, TMED4, TMEM100, TMEM106C, TMEM120A, TMEM128, TMEM132B, TMEM135, TMEM141, TMEM183BP, TMEM184B, TMEM192, TMEM230, TMEM237,
TMEM243, TMEM245, TMEM255A, TMEM255B, TMEM259, TMEM263, TMEM31, TMEM41B, TMEM68, TMEM79, TMEM86B, TMEM88, TMOD2, TMPRSS4, TMUB2, TNFAIP8, TNFSF11, TNNI3K, TNPO3, TNRC18P2, TNS1, TNS3, TOMM22, TOP3B, TOP6BL,
TOR1AIP1, TP73, TPD52L2, TPK1, TPM1, TPP2, TPR, TPRG1L, TPRKB, TPRN, TPTE, TPTE2, TRAF3IP2, TRAPPC2L, TRAPPC9, TRIM56, TRIM71, TRIP13, TRIT1, TRMT2B, TRO, TRPM1, TRPM2, TRPM3, TRPM5,
TRPM8, TRPT1, TRPV1, TRPV2, TRPV4, TSC1, TSC22D1, TSC22D2, TSG1, TSGA10IP, TSHZ1, TSPAN32, TSTD2, TTC22, TTC6, TTC7B, TTL, TTLL11, TTLL9, TTN, TTYH2, TUBBP5, TWNK, TXNDC8, TXNDC9,
TXNRD1, TXNRD2, TYMS, TYRP1, TYW2, TYW5, UBD, UBE2A, UBE2B, UBE2C, UBE2D1, UBE2D2, UBE2D3, UBE2D4, UBE2DNL, UBE2F, UBE2G1, UBE2G2, UBE2I, UBE2J1, UBE2J2, UBE2K, UBE2L6, UBE2NL, UBE2O,
UBE2QL1, UBE2U, UBE2V1, UBE2V2, UBE2W, UBE3C, UBE4A, UBL5, UBN2, UBP1, UBXN11, UBXN6, UCKL1, UCP1, UCP2, UCP3, UEVLD, UFM1, UGGT1, UGT2B28, UIMC1, UNC13B, UNC13C, UNC93B1, UNCX,
UPP1, URB1, URGCP, URM1, USB1, USF3, USP15, USP24, USP28, USP45, USP6NL, USP9X, UTP14A, UTP18, UTP25, UTP4, UVRAG, UXT, VANGL2, VCP, VCPKMT, VEPH1, VIRMA, VMA12, VMA22,
VMP1, VPS13A, VPS13B, VPS13C, VPS29, VPS33B, VPS50, VPS52, VPS53, VRK2, VTA1, VWA3B, VWA5A, WAC, WAPL, WASH3P, WASH5P, WASH6P, WASHC1, WDCP, WDFY4, WDHD1, WDPCP, WDR1, WDR11,
WDR43, WDR62, WDR82P1, WIZ, WNK4, WRNIP1, WWC1, WWC2, WWOX, WWP1, XBP1, XIRP1, XKR4, XKR6, XKR7, XKR9, XPNPEP1, XPO4, XPO7, XPOT, XRRA1, XTBD1, XYLT1, YBEY, YIF1A,
YIF1B, YIPF1, YIPF4, YIPF5, YIPF7, YME1L1, YWHAG, YY1AP1, ZBTB47, ZC2HC1C, ZC3H12C, ZC3H14, ZC3H7A, ZDHHC11, ZNF133, ZNF365, ZNF407, ZNF436, ZNF468, ZNF527, ZNF541, ZNF568, ZNF611, ZNF618, ZNF644,
ZNG1F, ZUP1, ZXDC, ZYG11A

Gene set: peroxisome
A small organelle enclosed by a single membrane, and found in most eukaryotic cells. Contains peroxidases and other enzymes involved in a variety of metabolic processes including free radical detoxification, lipid catabolism and biosynthesis, and hydrogen peroxide metabolism. (Gene Ontology, GO_0005777)
Link: http://locate.imb.uq.edu.au/searchpages/HumanGO:0005777.shtml
